Organism: Rattus norvegicus
Source: miEAA, GO Annotations indirect mature

microRNAs (1):
- rno-let-7d-5p

microRNA set: sphingolipid metabolic process (GO:0006665)
